Organism: Mus musculus
Source: Gene Ontology annotations
Aspect: biological process
Evidence codes: IBA biological aspect of ancestor; IEA electronic annotation; IMP mutant phenotype; ISO sequence orthology

Genes annotated directly (3):
- Xrcc5 (X-ray repair complementing 5): involved in, IEA; ISO
- Terf2 (telomeric repeat binding factor 2): involved in, IEA; ISO
- Rtel1 (regulator of telomere elongation helicase 1): involved in, IMP (happens during cell cycle) PMID:22579284; IMP PMID:24115439; IBA; IEA; 1 more

GO term: negative regulation of t-circle formation
Any process that stops, prevents or reduces the frequency, rate or extent of t-circle formation.
Identifier: GO:1904430
Synonyms: down regulation of t-circle formation; down regulation of telomeric circle formation; down-regulation of t-circle formation; down-regulation of telomeric circle formation; downregulation of t-circle formation; downregulation of telomeric circle formation
Parent terms: is a negative regulation of DNA metabolic process; is a negative regulation of cellular component organization; is a regulation of t-circle formation
Regulates: negatively regulates t-circle formation
